Gene set: Pyrimidine Nucleotide-Sugar Transmembrane Transport (GO:0090481)
Species: Homo sapiens
Database: Enrichr library GO Biological Process 2026
Set type: genes annotated to a Gene Ontology biological process
Resource: http://www.geneontology.org/

Genes (9):
SLC35A1, SLC35A2, SLC35A3, SLC35B1, SLC35B4, SLC35D1, SLC35D3, SLC35D4, SLC35H1
